Organism: Homo sapiens
Source: miEAA, miRTarBase mature

microRNAs (61):
hsa-miR-548f-5p hsa-miR-6768-5p hsa-miR-616-3p hsa-miR-216a-5p hsa-miR-4507 hsa-miR-4672 hsa-miR-4524a-5p hsa-miR-3689d hsa-let-7c-5p hsa-miR-4748 hsa-miR-150-5p hsa-miR-6839-3p hsa-miR-636 hsa-miR-1260b hsa-miR-3156-3p hsa-miR-6165 hsa-miR-1272 hsa-miR-548aj-5p hsa-miR-4464 hsa-miR-3682-3p hsa-miR-3619-5p hsa-miR-3924 hsa-miR-5584-5p hsa-miR-1260a hsa-miR-128-3p
hsa-miR-548x-5p hsa-miR-490-5p hsa-miR-16-5p hsa-miR-4802-5p hsa-miR-214-3p hsa-miR-4642 hsa-miR-6509-5p hsa-miR-4423-3p hsa-miR-765 hsa-miR-4301 hsa-miR-4709-3p hsa-miR-124-3p hsa-miR-548p hsa-miR-6774-5p hsa-miR-6851-5p hsa-miR-503-5p hsa-miR-4524b-5p hsa-miR-103a-3p hsa-miR-5093 hsa-miR-6870-3p hsa-miR-548g-5p hsa-miR-188-3p hsa-miR-635 hsa-miR-218-5p hsa-miR-329-5p
hsa-miR-5186 hsa-miR-4762-5p hsa-miR-761 hsa-miR-205-3p hsa-miR-26b-5p hsa-miR-2113 hsa-miR-646 hsa-miR-2277-3p hsa-miR-1236-3p hsa-miR-107 hsa-miR-3940-5p

microRNA set: CNNM2
